# BAZ1B

Organism: Homo sapiens
Source: miEAA, NPInter precursor

microRNAs (2):
- hsa-mir-181c
- hsa-mir-320a
